Disease: Urban Schosser Spohn syndrome
Species: Homo sapiens
Database: DisGeNET, all sources
UMLS: C1274795
Class: Congenital Abnormality

Score below 0.1, mostly text-mined (6):
DNMT1, EMD, GCY, CXCL8, IL10, ATF6
